NADH dehydrogenase (quinone) (non-electrogenic) activity
Xenopus laevis, Gene Ontology annotations

Catalysis of the reaction: NADH + H+ + a quinone = NAD+ + a quinol.

Identifier: GO:0050136
Parent terms: is a NADH dehydrogenase activity; is a NAD(P)H dehydrogenase (quinone) activity
Aspect: molecular function
Evidence codes: IEA electronic annotation

Genes annotated directly (1):
- nqo1.L (NAD(P)H dehydrogenase, quinone 1 L homeolog): enables, IEA
